Pathway: Furosemide Action Pathway
Species: Rattus norvegicus
Database: PathWhiz, Enrichment Map gene sets
Identifier: PW000337
Note: members projected from human orthologs

Genes (29):
- Atp1a1 (ATPase Na+/K+ transporting subunit alpha 1)
- Atp1a2 (ATPase Na+/K+ transporting subunit alpha 2)
- Atp1a3 (ATPase Na+/K+ transporting subunit alpha 3)
- Atp1a4 (ATPase Na+/K+ transporting subunit alpha 4)
- Atp1b1 (ATPase Na+/K+ transporting subunit beta 1)
- Atp1b2 (ATPase Na+/K+ transporting subunit beta 2)
- Atp1b3 (ATPase Na+/K+ transporting subunit beta 3)
- Clcnkb (chloride voltage-gated channel Kb)
- Fxyd2 (FXYD domain-containing ion transport regulator 2)
- Nr3c2 (nuclear receptor subfamily 3, group C, member 2)
- Scnn1a (sodium channel epithelial 1 subunit alpha)
- Scnn1b (sodium channel epithelial 1 subunit beta)
- Scnn1g (sodium channel epithelial 1 subunit gamma)
- Slc12a1 (solute carrier family 12 member 1)
- Slc12a3 (solute carrier family 12 member 3)
- Slc12a6 (solute carrier family 12, member 6)
- Slc14a2 (solute carrier family 14 member 2)
- Slc1a1 (solute carrier family 1 member 1)
- Slc22a2 (solute carrier family 22 member 2)
- Slc22a6 (solute carrier family 22 member 6)
- Slc38a4 (solute carrier family 38, member 4)
- Slc3a1 (solute carrier family 3 member 1)
- Slc3a2 (solute carrier family 3 member 2)
- Slc6a20a (solute carrier family 6 member 20a)
- Slc7a5 (solute carrier family 7 member 5)
- Slc7a6 (solute carrier family 7 member 6)
- Slc7a7 (solute carrier family 7 member 7)
- Slc7a8 (solute carrier family 7 member 8)
- Slc7a9 (solute carrier family 7 member 9)
